Disease: endomyocardial fibrosis
Species: Xenopus tropicalis
Database: Alliance of Genome Resources disease annotations
Description: A condition characterized by the thickening of the ventricular ENDOCARDIUM and subendocardium (MYOCARDIUM), seen mostly in children and young adults in the TROPICAL CLIMATE. The fibrous tissue extends from the apex toward and often involves the HEART VALVES causing restrictive blood flow into the respective ventricles (CARDIOMYOPATHY, RESTRICTIVE).
Identifier: DOID:12932
Synonyms: African endomyocardial fibrosis; Becker's disease; Endomyocardial Fibroses; endomyocardial sclerosis; obscure African cardiomyopathy
Parent terms: is a cardiomyopathy; is a restrictive cardiomyopathy
Evidence codes: IEA electronic annotation

Associated genes (5):
- ace (angiotensin I converting enzyme): marker via orthology, IEA based on Ace (Rno)
- ccn2 (cellular communication network factor 2): marker via orthology, IEA based on Ccn2 (Rno)
- uts2 (urotensin 2): marker via orthology, IEA based on Uts2 (Rno)
- uts2r (urotensin 2 receptor): implicated via orthology, IEA based on Uts2r (Rno)
- vwf (von Willebrand factor): marker via orthology, IEA based on Vwf (Rno)
